Set: CRH -> Synthesis of Corticosteroids
Species: Homo sapiens
Database: Enrichr library Elsevier Pathway Collection
Set type: genes taking part in a curated pathway
Resource: http://www.transgene.ru/disease-pathways/

Genes (16):
- CAMK4 (calcium/calmodulin dependent protein kinase IV)
- CAMKK1 (calcium/calmodulin dependent protein kinase kinase 1)
- CAMKK2 (calcium/calmodulin dependent protein kinase kinase 2)
- CREB1 (cAMP responsive element binding protein 1)
- CRH (corticotropin releasing hormone)
- CRHR1 (corticotropin releasing hormone receptor 1)
- CRHR2 (corticotropin releasing hormone receptor 2)
- GNAI1 (G protein subunit alpha i1)
- GNAI2 (G protein subunit alpha i2)
- GNAO1 (G protein subunit alpha o1)
- GNAQ (G protein subunit alpha q)
- GNAS (GNAS complex locus)
- ITPR1 (inositol 1,4,5-trisphosphate receptor type 1)
- NR4A1 (nuclear receptor subfamily 4 group A member 1)
- PLCG1 (phospholipase C gamma 1)
- POMC (proopiomelanocortin)
